Compound: AVOCATIN A
Species: Homo sapiens
Database: Probes & Drugs

Targets (4):
- HPGD (15-hydroxyprostaglandin dehydrogenase): biochemical pActivity 4.75
- CYP3A4 (cytochrome P450 family 3 subfamily A member 4): biochemical pActivity 4.4
- ALDH1A1 (aldehyde dehydrogenase 1 family member A1): biochemical pActivity 4.4
- MAPT (microtubule associated protein tau): biochemical pActivity 4.45
